Relations of Homo sapiens USP26 in curated interaction databases, through Pathway Commons

USP26 interacts with AK2 (IntAct/BioGRID) [PMID 30021884]; AR (BioGRID) [PMID 20501646, 27089915]; CBX4 (BioGRID) [PMID 28839133]; CBX6 (BioGRID) [PMID 28839133]; CCAR2 (BioGRID) [PMID 35913115]; CDKN2A (IntAct/BioGRID) [PMID 17955473]; CFTR (IntAct) [PMID 35156780]; MDM2 (BioGRID) [PMID 27810359]; SMAD7 (BioGRID) [PMID 35484112]; TAFAZZIN (BioGRID) [PMID 35397626]; UBE2L3 (BioGRID) [PMID 22939629]; USP17L7 (IntAct/BioGRID) [PMID 19615732]; ZEB1 (BioGRID) [PMID 29119051].